GO term: MADS box domain binding
Species: Rattus norvegicus
Database: Gene Ontology annotations
Description: Binding to a MADS box domain, a protein domain that encodes the DNA-binding MADS domain. The MADS domain binds to DNA sequences of high similarity to the motif CC[A/T]6GG termed the CArG-box. MADS-domain proteins are generally transcription factors. The length of the MADS-box is in the range of 168 to 180 base pairs.
Identifier: GO:0097162
Parent terms: is a protein domain specific binding
Aspect: molecular function
Evidence codes: ISO sequence orthology

Genes annotated directly (1):
- Nkx3-1 (NK3 homeobox 1): enables, ISO
